Organism: Homo sapiens
Source: Harmonizome dataset Pathway Commons Protein-Protein Interactions
Set type: interacting protein
Association: protein-protein associations from low-throughput or high-throughput protein-protein interaction data
Measurement: association by data aggregation

Genes (5):
- CDKN1A (cyclin dependent kinase inhibitor 1A)
- HIVEP1 (HIVEP zinc finger 1)
- IKBKG (inhibitor of nuclear factor kappa B kinase regulatory subunit gamma)
- RIDA (reactive intermediate imine deaminase A)
- UBC (ubiquitin C)

Gene list: HPD
4-hydroxyphenylpyruvate dioxygenase. The protein encoded by this gene is an enzyme in the catabolic pathway of tyrosine. The encoded protein catalyzes the conversion of 4-hydroxyphenylpyruvate to homogentisate. Defects in this gene are a cause of tyrosinemia type 3 (TYRO3) and hawkinsinuria (HAWK). Two transcript variants encoding different isoforms have been found for this gene. [provided by RefSeq, Jan 2010] (NCBI Entrez Gene Database, 3242)
Link: http://www.ncbi.nlm.nih.gov/gene/3242
